Organism: Drosophila melanogaster
Source: FlyEnrichr library GO Biological Process GeneRIF
Set type: genes linked to the term through PubMed papers that mention both

Genes (11):
- Rab11 (Rab11)
- Rab2 (Rab2)
- hh (hedgehog)
- pbl (pebble)
- wg (wingless)
- RhoGAPp190 (Rho GTPase activating protein p190)
- Moe (Moesin)
- Sumo (Small ubiquitin like modifier)
- eEF1gamma (eukaryotic translation elongation factor 1 gamma)
- Doa (Darkener of apricot)
- Sema1a (Semaphorin 1a)

Set: regulation of small GTPase mediated signal transduction (GO:0051056)
